Gene list: Cullin, conserved site
Species: Homo sapiens
Database: Harmonizome dataset InterPro Predicted Protein Domain Annotations
Link: https://www.ebi.ac.uk/interpro/entry/IPR016157
Set type: protein domain
Association: protein-protein domain associations by sequence similarity to domain signatures
Measurement: association by computational motif search

Genes (7):
CUL1, CUL2, CUL3, CUL4A, CUL4B, CUL5, CUL9
